I-kappaB phosphorylation (GO:0007252)
Homo sapiens, miEAA, GO Annotations indirect mature

microRNAs (236):
hsa-let-7b-5p, hsa-let-7d-5p, hsa-let-7i-5p, hsa-miR-1-3p, hsa-miR-101-5p, hsa-miR-103a-3p, hsa-miR-105-5p, hsa-miR-106a-5p, hsa-miR-106b-5p, hsa-miR-107, hsa-miR-10a-5p, hsa-miR-122-5p, hsa-miR-1226-5p, hsa-miR-1228-3p, hsa-miR-1229-3p, hsa-miR-1229-5p, hsa-miR-1234-3p, hsa-miR-124-3p, hsa-miR-1250-3p, hsa-miR-1267, hsa-miR-1277-5p, hsa-miR-1293, hsa-miR-1295b-3p, hsa-miR-1305, hsa-miR-1307-3p,
hsa-miR-1343-5p, hsa-miR-137-3p, hsa-miR-143-3p, hsa-miR-143-5p, hsa-miR-1468-3p, hsa-miR-146a-5p, hsa-miR-146b-5p, hsa-miR-150-5p, hsa-miR-153-5p, hsa-miR-154-5p, hsa-miR-15a-5p, hsa-miR-15b-5p, hsa-miR-16-5p, hsa-miR-17-5p, hsa-miR-181b-2-3p, hsa-miR-183-5p, hsa-miR-186-3p, hsa-miR-18a-3p, hsa-miR-190a-3p, hsa-miR-1910-3p, hsa-miR-195-5p, hsa-miR-197-5p, hsa-miR-19a-3p, hsa-miR-19b-3p, hsa-miR-203b-3p,
hsa-miR-20a-5p, hsa-miR-20b-5p, hsa-miR-21-5p, hsa-miR-214-3p, hsa-miR-221-3p, hsa-miR-222-3p, hsa-miR-223-3p, hsa-miR-23a-3p, hsa-miR-23a-5p, hsa-miR-23b-3p, hsa-miR-25-3p, hsa-miR-2682-5p, hsa-miR-26b-5p, hsa-miR-27a-3p, hsa-miR-27b-3p, hsa-miR-302a-3p, hsa-miR-302b-3p, hsa-miR-302c-3p, hsa-miR-302d-3p, hsa-miR-302e, hsa-miR-3132, hsa-miR-3135b, hsa-miR-3144-5p, hsa-miR-3163, hsa-miR-3183,
hsa-miR-3191-3p, hsa-miR-3194-3p, hsa-miR-32-5p, hsa-miR-320a-3p, hsa-miR-320b, hsa-miR-326, hsa-miR-330-5p, hsa-miR-335-3p, hsa-miR-335-5p, hsa-miR-338-3p, hsa-miR-342-3p, hsa-miR-34a-5p, hsa-miR-34b-5p, hsa-miR-3612, hsa-miR-3619-5p, hsa-miR-363-3p, hsa-miR-363-5p, hsa-miR-3652, hsa-miR-3658, hsa-miR-365a-3p, hsa-miR-365b-3p, hsa-miR-3662, hsa-miR-367-3p, hsa-miR-3671, hsa-miR-372-3p,
hsa-miR-373-3p, hsa-miR-3907, hsa-miR-3914, hsa-miR-424-5p, hsa-miR-4257, hsa-miR-4270, hsa-miR-4278, hsa-miR-4279, hsa-miR-4300, hsa-miR-4430, hsa-miR-4441, hsa-miR-4445-5p, hsa-miR-4462, hsa-miR-4483, hsa-miR-4487, hsa-miR-449c-5p, hsa-miR-4524a-5p, hsa-miR-4524b-5p, hsa-miR-4635, hsa-miR-4638-5p, hsa-miR-4651, hsa-miR-4652-5p, hsa-miR-4659a-3p, hsa-miR-4659b-3p, hsa-miR-4667-5p,
hsa-miR-4694-3p, hsa-miR-4698, hsa-miR-4700-5p, hsa-miR-4709-3p, hsa-miR-4716-3p, hsa-miR-4723-3p, hsa-miR-4723-5p, hsa-miR-4731-5p, hsa-miR-4738-3p, hsa-miR-4742-3p, hsa-miR-484, hsa-miR-497-5p, hsa-miR-500b-3p, hsa-miR-5011-5p, hsa-miR-503-5p, hsa-miR-504-3p, hsa-miR-5089-5p, hsa-miR-512-3p, hsa-miR-513a-5p, hsa-miR-5190, hsa-miR-5196-3p, hsa-miR-519d-3p, hsa-miR-520a-3p, hsa-miR-520b-3p, hsa-miR-520c-3p,
hsa-miR-520d-3p, hsa-miR-520e-3p, hsa-miR-520g-3p, hsa-miR-520h, hsa-miR-526b-3p, hsa-miR-526b-5p, hsa-miR-545-3p, hsa-miR-548au-3p, hsa-miR-548e-5p, hsa-miR-548g-3p, hsa-miR-5589-3p, hsa-miR-5589-5p, hsa-miR-5591-5p, hsa-miR-5691, hsa-miR-5696, hsa-miR-5698, hsa-miR-579-3p, hsa-miR-586, hsa-miR-599, hsa-miR-607, hsa-miR-6077, hsa-miR-608, hsa-miR-615-3p, hsa-miR-619-5p, hsa-miR-630,
hsa-miR-637, hsa-miR-646, hsa-miR-6499-3p, hsa-miR-650, hsa-miR-6506-5p, hsa-miR-6510-5p, hsa-miR-6511a-5p, hsa-miR-664b-3p, hsa-miR-6726-5p, hsa-miR-6731-5p, hsa-miR-6732-5p, hsa-miR-6745, hsa-miR-6747-3p, hsa-miR-6748-5p, hsa-miR-6752-5p, hsa-miR-6754-5p, hsa-miR-6756-5p, hsa-miR-6760-5p, hsa-miR-6766-5p, hsa-miR-6769a-5p, hsa-miR-6769b-3p, hsa-miR-6769b-5p, hsa-miR-6773-3p, hsa-miR-6778-3p, hsa-miR-6787-3p,
hsa-miR-6794-5p, hsa-miR-6805-3p, hsa-miR-6805-5p, hsa-miR-6808-5p, hsa-miR-6810-5p, hsa-miR-6838-5p, hsa-miR-6842-5p, hsa-miR-6847-5p, hsa-miR-6870-5p, hsa-miR-6873-5p, hsa-miR-6879-3p, hsa-miR-6893-5p, hsa-miR-7-5p, hsa-miR-7107-5p, hsa-miR-7110-5p, hsa-miR-7111-3p, hsa-miR-7111-5p, hsa-miR-7155-5p, hsa-miR-7158-3p, hsa-miR-758-3p, hsa-miR-761, hsa-miR-769-5p, hsa-miR-8065, hsa-miR-8085, hsa-miR-8087,
hsa-miR-8089, hsa-miR-875-5p, hsa-miR-892b, hsa-miR-920, hsa-miR-92a-3p, hsa-miR-92b-3p, hsa-miR-93-5p, hsa-miR-939-5p, hsa-miR-940, hsa-miR-942-5p, hsa-miR-98-5p
